MAP3K13 human kinase ARCHS4 coexpression
Homo sapiens, Enrichr library ARCHS4 Kinases Coexp

Set type: genes whose expression correlates most with the named gene across public RNA-seq samples
Resource: http://amp.pharm.mssm.edu/archs4

Genes (299):
ABCC9, AC002429.5, AC016712.1, AC073065.3, AC110926.4, AC111200.2, AC156455.2, ADAM29, ADAMTS4, ADGRD2, AGBL4, AKAP9, AL365181.1, AL365202.1, AMD1P4, AMER2, AMN1, ANKS1B, AP006285.1, AP006285.2, AP3B2, AP4S1, ARL3, ASXL3, ATP1A4,
ATP5MJ, ATP6V1G1, AUTS2, BAZ2B, BEX1, BEX3, BEX4, BRD3, BRD3OS, C12orf60, C12orf76, C18orf32, C1orf146, C2orf81, C2orf92, C4orf36, CA5A, CADM1, CALM2, CCDC122, CCDC30, CCDC90B, CCNB3P1, CCT6B, CD200,
CDKL5, CEP15, CFAP69, CGRRF1, CHRNA7, CHRNB4, CLVS1, CNKSR3, COMMD6, COX7A2, COX7A2P1, CRIPT, CRYBB2P1, CSNK1A1, CSPG4P12, CTC-281F24.3, CTD-2014N11.1, CTD-2272G21.2, CTD-2554C21.2, CXXC4, CYB5R5, DAAM1, DHODH, DISP2, DNAJC24,
DPYSL2, DYNC2LI1, DYNLT1, EFCAB11, EIF1B, ELAVL4, FAAP24, FAM161B, FAM204A, FAM221A, FAM229B, FBXL20, FBXO48, FGD4, FITM2, FNBP1L, FRMPD1, FRMPD3, FZD3, GALR1, GEMIN6, GET1, GNG3, GNG4, GPR137C,
GPR173, GPRASP2, GSTA4, GTF2A2, GTF2H5, GTF2IP7, GTF2IRD2, GYG2P1, HCAR1, IARS2P1, IFT22, IFT80, IL20RA, IZUMO2, KB-1980E6.2, KCNG4, KCNV1, KCTD19, KIR3DX1, KMT2C, KRTAP9-6, L2HGDH, LHFPL5, LINC02210, LNPK,
LRRC49, LRTOMT, LYRM2, MAP1B, MAP2, MAS1, MCF2L2, METTL2B, MGAT4C, MKRN3, MLLT11, MPLKIP, MPV17L, MRPL42, MRPS17P1, MYT1L, NHLH2, NHLRC3, NIM1K, NMNAT1, NOVA1, NPFFR1, NREP, NSF, NUDT3,
NUGGC, ODF2L, OLA1P3, OPHN1, OR7E28P, OR7E94P, ORC4, P2RX5-TAX1BP3, PAAF1, PAK3, PCDHA10, PCDHA4, PCDHA9, PCDHB13, PDE4C, PGBD4, PGM2L1, PKD1L2, PLEKHA5, POU3F4, PPP5D1P, PSPN, PTBP2, PTPRO, RAB22A,
RALGAPA1, RBBP4P5, RCN2, RFX3, RNFT2, RP1-296G17.3, RP11-111M22.2, RP11-15G8.1, RP11-201O14.2, RP11-266L9.1, RP11-270M14.1, RP11-2I17.1, RP11-307A17.2, RP11-310A13.2, RP11-386G11.11, RP11-484L7.2, RP11-597G23.1, RP11-724O16.1, RP11-809N15.3, RP5-1000K24.2, RPAIN, RPGRIP1L, RPL17P19, RPS6KA5, RUFY2,
SANBR, SCHIP1, SCN3A, SELENOK, SERF1A, SERTAD4BP, SGCE, SH2D6, SHANK2, SLC35E3, SLC44A5, SLC51A, SLC60A1, SLC9A4, SMIM26, SMIM8, SNTG1, SORBS2, SOX11, SOX4, SPATA6L, SPATS2, SPC25, SRARP, SRGAP1,
SRGAP3, SRP14, SSBP2, SSTR2, ST6GAL2, STMN1, STMN2, SUMO2, TCEAL7, TCTN1, TLCD2, TMEM105, TMEM116, TMEM14A, TMEM169, TMEM192, TMEM212, TMEM213, TMSB15A, TMSB15B, TNRC6B, TOGARAM2, TRAPPC2, TRIM73, TSLIG3C,
TTC3, TUBA1A, UBE2V2, VPS45, WSB1, XKR4, XKR9, XPNPEP3, YIPF4, YWHAQP5, ZBTB20, ZBTB25, ZBTB8A, ZBTB8B, ZC2HC1A, ZDHHC15, ZDHHC8BP, ZKSCAN3, ZNF124, ZNF320, ZNF382, ZNF397, ZNF426, ZNF431, ZNF471,
ZNF506, ZNF527, ZNF529, ZNF562, ZNF570, ZNF583, ZNF599, ZNF665, ZNF667, ZNF674, ZNF677, ZNF70, ZNF713, ZNF714, ZNF738, ZNF785, ZNF793, ZNF8, ZNF829, ZNF844, ZNF891, ZNF969P, ZNF99, ZNHIT3
